Organism: Bos taurus
Source: Gene Ontology annotations
Aspect: biological process
Evidence codes: IEA electronic annotation

Genes annotated directly (1):
- LBP (lipopolysaccharide binding protein): involved in, IEA

GO term: positive regulation of respiratory burst involved in inflammatory response
Any process that increases the rate, frequency or extent of a phase of elevated metabolic activity, during which oxygen consumption increases made as a defense response ; this leads to the production, by an NADH dependent system, of hydrogen peroxide (H2O2), superoxide anions and hydroxyl radicals.
Identifier: GO:0060265
Parent terms: is a positive regulation of immune effector process; is a positive regulation of innate immune response; is a positive regulation of inflammatory response; is a positive regulation of multicellular organismal process; is a regulation of respiratory burst involved in inflammatory response; is a positive regulation of respiratory burst
Regulates: positively regulates respiratory burst involved in inflammatory response
